Disease: hereditary glaucoma, primary closed-angle
Species: Homo sapiens
Database: GenCC gene-disease validity submissions
Identifier: MONDO:0030038

Genes (1):
- COL18A1 (collagen type XVIII alpha 1 chain): limited (autosomal dominant, Ambry Genetics)
